GO term: mitotic sister chromatid separation
Species: Caenorhabditis elegans
Database: Gene Ontology annotations
Description: The process in which sister chromatids are physically detached from each other during mitosis.
Identifier: GO:0051306
Synonyms: mitotic sister chromatid resolution; sister chromatid separation during mitosis
Parent terms: is a chromosome separation; is a mitotic cell cycle process; part of mitotic sister chromatid segregation
Aspect: biological process
Evidence codes: IBA biological aspect of ancestor; IMP mutant phenotype

Genes annotated directly (8):
- top-2 (DNA topoisomerase 2 top-2): involved in, IMP PMID:20116245
- cls-2 (Protein CLASP-2;TOG domain-containing protein): involved in, IMP PMID:15854912
- ify-1 (Securin-like protein): involved in, IMP PMID:12498686
- kle-2 (Condensin-2 complex subunit kle-2): involved in, IBA
- tofu-6 (Embryonic developmental protein tofu-6): involved in, IMP PMID:17171368
- hcp-2 (HoloCentric chromosome binding Protein): involved in, IMP PMID:15854912
- sep-1 (Separin homolog sep-1): involved in, IMP PMID:11728305; IMP PMID:20116245; IMP PMID:21878498
- smo-1 (Small ubiquitin-related modifier): involved in, IMP PMID:25475837
